# basement membrane disassembly (GO:0034769)

Organism: Homo sapiens
Source: miEAA, GO Annotations indirect mature

microRNAs (22):
- hsa-miR-106b-5p
- hsa-miR-17-5p
- hsa-miR-197-3p
- hsa-miR-20a-5p
- hsa-miR-20b-5p
- hsa-miR-3622a-3p
- hsa-miR-3622b-3p
- hsa-miR-3672
- hsa-miR-4433a-3p
- hsa-miR-4768-3p
- hsa-miR-4786-5p
- hsa-miR-4794
- hsa-miR-519d-3p
- hsa-miR-544b
- hsa-miR-664a-5p
- hsa-miR-6765-3p
- hsa-miR-6849-3p
- hsa-miR-6864-3p
- hsa-miR-7162-3p
- hsa-miR-769-5p
- hsa-miR-8066
- hsa-miR-93-5p
